protein O-linked glycosylation via galactose
Homo sapiens, Gene Ontology annotations

A glycoprotein biosynthetic process starting with the covalent linkage of galactose via a beta-glycosidic bond to the oxygen atom of the hydroxyl group of a hydroxyproline, a hydroxylysine, a serine or a threonine in a protein, which can be further elongated with the sequential addition of sugar units resulting in the formation of a protein O-linked glycan. Hydroxylysine modification occurs in the endoplasmic reticulum and is predominantly found in collagen. Hydroxyproline modification occurs in the Golgi and is found only in plant proteins.

Identifier: GO:0180062
Parent terms: is a protein O-linked glycosylation
Aspect: biological process
Evidence codes: IMP mutant phenotype

Genes annotated directly (2):
- COLGALT1 (collagen beta(1-O)galactosyltransferase 1): involved in, IMP PMID:27402836
- PLOD3 (procollagen-lysine,2-oxoglutarate 5-dioxygenase 3): involved in, IMP PMID:10934207; IMP PMID:18298658
